SKMEL2 SKIN TenPx05
Homo sapiens, Enrichr library CCLE Proteomics 2020

Set type: proteins with high abundance in a cell line or tissue by mass spectrometry
Resource: https://portals.broadinstitute.org/ccle

Genes (277):
PRMT5, RRP8, WSB1, POMGNT2, AMPD2, ATG101, PHAX, COL5A3, PCLO, C4BPA, CDKL5, SCCPDH, TMEM167A, DUSP14, USP19, PAGE5, PMM1, SLC45A2, POMP, SPAG9, HMGXB3, SEMA6A, CDC37, SNX10, METTL13,
CCDC144A, EDNRB, HSPA2, CCDC134, BNIP1, PSME3, WRAP73, MBOAT1, PDZRN3, CDC6, UBIAD1, HARS1, GTPBP4, RANGAP1, MAGED2, ALK, CYP2J2, ARNT2, BBS1, RASSF4, DYNLL1, ECHDC1, DHX36, ZNF70, RLBP1,
WDR55, ARF4, KIF26A, PHF6, MMS19, TBC1D16, S100A1, SEC23IP, AASDH, KLHL12, LIPC, HPS1, TSEN2, LRRC58, UBL5, CYTH3, DCX, XRCC6, EIF6, APEH, CPSF3, XPO5, FBXL6, ST6GALNAC2, SLC19A2,
VPS26C, IFT122, ABHD14B, TGIF2LX, EIF2B1, DDO, SGK3, TRIM63, SYCP1, SLC2A13, TBPL1, P2RX7, PXK, FAM133A, TNFRSF13B, VCY, MLANA, PRPSAP1, ADPRS, LMBR1, PRAME, MAGEB2, ATP8B2, ADGRB1, TBC1D17,
NT5DC1, MTMR14, RAD54L, CAPN13, TTF2, EP300, SLC25A17, COX14, R3HDM4, PLEKHB1, MPZ, EXTL2, PAPSS1, PIGB, RRP12, WDR35, HPRT1, SNX19, GMPR2, ASB6, THG1L, PSMG2, CNIH1, FBXL4, OGT,
ST13, RGS1, CHML, MYL11, IVNS1ABP, FBXW5, IMPDH2, EEF2KMT, WDR48, RARS1, DAAM2, CCDC154, CENPM, RNMT, NXF2, WDR25, RNF17, WDR6, PSMB2, ATP6V0A4, SLC30A7, POLR1A, CA14, HTR2B, UCKL1,
NDOR1, FAM120B, RAB5A, CCHCR1, LDB3, HSPA1L, ATP6V0D2, PPP2R3B, DPM1, PLEKHG4, TOMM70, SHOC2, ST3GAL6, TTI2, MAGEB1, HSPA4, LIPE, SSX1, PRIM1, BRAT1, USP11, SUV39H1, ATP6V1C2, SAMTOR, NRDE2,
RAB7A, EIF2A, UBE3D, DPM3, RO60, SYMPK, TRIM33, RAB7B, ORC5, PBDC1, SLC35B4, TTI1, PTPN23, CSF2RA, TMTC2, UBLCP1, KAT2A, OTUD7A, ARV1, GDAP2, DESI1, NMD3, CHM, NAGA, VAT1,
PIGW, SLC24A5, URM1, MIA, GALE, NPL, SSX2, LY96, MINDY4, SMYD1, SCARB1, CDK2, TRO, DUS3L, GPR143, RGP1, ASPHD1, CYTH2, RPAP1, ZBED8, MAP2K5, SEMA6B, TTYH2, HPS4, HLA-DQB2,
MAT1A, IER3IP1, GUCY2C, ANKRD35, USP22, FER, SERPINA5, RAD54L2, STX18, PMEL, DHRS11, PAEP, UBR4, PIGQ, CYP11A1, G6PC3, TIGD1, ANKS1B, POLR1B, SAGE1, PCMTD2, HERC5, LANCL2, PAXBP1, CHST6,
PGAP2, SSX5, FBXL12, ZNF35, HAUS2, SEC22B, CNP, ALG3, CMTM7, MICAL2, ARIH2, MINDY3, RGL3, ARSG, ARMC8, MYO19, IPO4, FBXL8, TADA2A, COL9A3, SLC35F2, RPL26L1, POU3F2, TFB2M, GJB1,
ANKS1A, S100B
